Organism: Homo sapiens
Source: Enrichr library Virus-Host PPI P-HIPSTer 2020
Set type: human proteins that interact, or are predicted to interact, with a virus or viral protein
Resource: http://phipster.org/

Genes (14):
ATM SRC SFN YWHAB GRB2 ARHGEF4 YWHAH STAT1 YWHAZ YWHAQ ESR1 YWHAG STAT3 YWHAE

Set: Cowpox virus CPXV185 protein (gene: CPXV185 CDS)
